Transcription factor: Pygo2 (pygopus 2)
Species: Mus musculus
Database: TFLink, small-scale evidence

Targets (1):
- Pax6 (paired box 6): inferred by curator [TRRUST]; PMID 29087512, 17428831
